Organism: Homo sapiens
Source: Probes & Drugs

Targets (4):
- ADRA1A (adrenoceptor alpha 1A): biochemical pActivity 7.74
- ADRA1D (adrenoceptor alpha 1D): biochemical pActivity 8.02
- DRD2 (dopamine receptor D2): biochemical pActivity 7.59
- ADRA1B (adrenoceptor alpha 1B): biochemical pActivity 6.64

Compound: PD092584
